Organism: Caenorhabditis elegans
Source: Gene Ontology annotations
Aspect: cellular component
Evidence codes: IBA biological aspect of ancestor; ISS sequence or structural similarity; NAS non-traceable author statement

Genes annotated directly (6):
- che-11 (WD_REPEATS_REGION domain-containing protein): part of, NAS PMID:28479320; IBA; ISS PMID:14982934
- daf-10 (Intraflagellar transport protein 122 homolog): part of, NAS PMID:28479320; ISS; IBA
- dyf-2 (WD repeat-containing protein dyf-2): part of, NAS PMID:28479320; IBA
- ift-139 (Tetratricopeptide repeat protein 21 homolog): part of, NAS PMID:28479320; IBA
- ift-43 (Intraflagellar transport protein 43 homolog): part of, NAS PMID:28479320
- ifta-1 (Anaphase-promoting complex subunit 4-like WD40 domain-containing protein): part of, NAS PMID:28479320; IBA

GO term: intraciliary transport particle A
The smaller subcomplex of the intraciliary transport particle; characterized complexes have molecular weights of 710-760 kDa.
Identifier: GO:0030991
Synonyms: intraflagellar transport complex A; intraflagellar transport particle A
Parent terms: is a protein-containing complex; part of intraciliary transport particle
